# root resorption

Organism: Homo sapiens
Source: Harmonizome dataset DISEASES Text-mining Gene-Disease Association Evidence Scores
Set type: disease
Association: gene-disease associations from automated text-mining of biomedical literature
Measurement: association by text-mining

Genes (88):
- ACP3 (acid phosphatase 3)
- TNFRSF11B (TNF receptor superfamily member 11b)
- HEBP1 (heme binding protein 1)
- BMP2 (bone morphogenetic protein 2)
- TNFSF11 (TNF superfamily member 11)
- CTNNBIP1 (catenin beta interacting protein 1)
- GDF5 (growth differentiation factor 5)
- CEMP1 (cementum protein 1)
- AMELX (amelogenin X-linked)
- CTSK (cathepsin K)
- TNFRSF11A (TNF receptor superfamily member 11a)
- AMELY (amelogenin Y-linked)
- CALCA (calcitonin related polypeptide alpha)
- SH3BP2 (SH3 domain binding protein 2)
- PARP8 (poly(ADP-ribose) polymerase family member 8)
- PARP6 (poly(ADP-ribose) polymerase family member 6)
- GDF7 (growth differentiation factor 7)
- ANKRD54 (ankyrin repeat domain 54)
- DSPP (dentin sialophosphoprotein)
- SPP1 (secreted phosphoprotein 1)
- SMARCA4 (SWI/SNF related BAF chromatin remodeling complex subunit ATPase 4)
- SMARCA2 (SWI/SNF related BAF chromatin remodeling complex subunit ATPase 2)
- FGF2 (fibroblast growth factor 2)
- ALPG (alkaline phosphatase, germ cell)
- ALPP (alkaline phosphatase, placental)
- ALPL (alkaline phosphatase, biomineralization associated)
- IL1A (interleukin 1 alpha)
- CROT (carnitine O-octanoyltransferase)
- CALCR (calcitonin receptor)
- NOTCH1 (notch receptor 1)
- MUL1 (mitochondrial E3 ubiquitin protein ligase 1)
- IBSP (integrin binding sialoprotein)
- FAM20A (FAM20A golgi associated secretory pathway pseudokinase)
- TUFT1 (tuftelin 1)
- IL1B (interleukin 1 beta)
- P2RX7 (purinergic receptor P2X 7)
- SRL (sarcalumenin)
- DNPH1 (2'-deoxynucleoside 5'-phosphate N-hydrolase 1)
- GREM2 (gremlin 2, DAN family BMP antagonist)
- HSPB7 (heat shock protein family B (small) member 7)
- SPARC (secreted protein acidic and cysteine rich)
- NCOA1 (nuclear receptor coactivator 1)
- AMBN (ameloblastin)
- RUNX2 (RUNX family transcription factor 2)
- TMEM245 (transmembrane protein 245)
- OSTM1 (osteoclastogenesis associated transmembrane protein 1)
- ATP6V0A1 (ATPase H+ transporting V0 subunit a1)
- TAC1 (tachykinin precursor 1)
- CTSS (cathepsin S)
- BGN (biglycan)
- MYBPC1 (myosin binding protein C1)
- MGP (matrix Gla protein)
- MMP9 (matrix metallopeptidase 9)
- IL1RN (interleukin 1 receptor antagonist)
- MCM8 (minichromosome maintenance 8 homologous recombination repair factor)
- SOST (sclerostin)
- MCAM (melanoma cell adhesion molecule)
- CLCN7 (Cl-/H+ antiporter 7)
- PGRMC1 (progesterone receptor membrane component 1)
- CSF1R (colony stimulating factor 1 receptor)
- TNKS (tankyrase)
- OSCAR (osteoclast associated Ig-like receptor)
- ATP6V0A2 (ATPase H+ transporting V0 subunit a2)
- CLDN11 (claudin 11)
- DCN (decorin)
- SIL1 (SIL1 nucleotide exchange factor)
- ARHGEF12 (Rho guanine nucleotide exchange factor 12)
- PTH (parathyroid hormone)
- FMOD (fibromodulin)
- BMP4 (bone morphogenetic protein 4)
- FN1 (fibronectin 1)
- TMEM54 (transmembrane protein 54)
- PTHLH (parathyroid hormone like hormone)
- ASPN (asporin)
- DSC3 (desmocollin 3)
- SRR (serine racemase)
- GNB1 (G protein subunit beta 1)
- PTGS2 (prostaglandin-endoperoxide synthase 2)
- FOLH1 (folate hydrolase 1)
- KRT8 (keratin 8)
- TCF4 (transcription factor 4)
- CLCN5 (Cl-/H+ antiporter 5)
- TNF (tumor necrosis factor)
- PCNA (proliferating cell nuclear antigen)
- FDPS (farnesyl diphosphate synthase)
- BMP6 (bone morphogenetic protein 6)
- IGFBP5 (insulin like growth factor binding protein 5)
- PDGFB (platelet derived growth factor subunit B)
